microRNA set: positive regulation of heart induction by negative regulation of canonical Wnt signaling pathway (GO:0090082)
Species: Homo sapiens
Database: miEAA, GO Annotations indirect mature

microRNAs (16):
hsa-miR-371a-3p, hsa-miR-373-3p, hsa-miR-335-5p, hsa-miR-372-3p, hsa-miR-31-5p, hsa-miR-511-3p, hsa-miR-1-3p, hsa-miR-29a-3p, hsa-miR-4704-3p, hsa-miR-9-5p, hsa-miR-29a-5p, hsa-miR-493-3p, hsa-miR-501-5p, hsa-miR-152-3p, hsa-miR-3177-5p, hsa-let-7c-3p
